# clavicular sclerosis

Organism: Homo sapiens
Source: Harmonizome dataset GWASdb SNP-Phenotype Associations
Set type: phenotype
Association: gene-phenotype associations by manual GWAS curation
Measurement: genetic association by data aggregation from genome-wide association and other genetic association studies

An increase in bone density within the clavicle. (Human Phenotype Ontology, HP_0100923)

Genes (365):
HLA-DRA, IL23R, STAT4, TSBP1, LPP, ATG16L1, NOTCH4, TNXB, BLTP1, OTUD3, ATXN2, ITGAM, HLA-DPA1, ERBB3, BAG6, TAP2, MCCD1, CARINH, HLA-F-AS1, EHMT2, CLEC16A, HLA-DMB, C2, NAA25, CD58,
NKX2-3, ETS1, CTSH, HLA-DQA2, HLA-DQB2, HLA-DRB4, IL13, EVI5, TAGAP, ZGPAT, CFB, TRAF1, TNFRSF1A, TNFSF14, AHI1, TNPO3, LACC1, BTNL2, PUS10, TNIP1, HLA-DQA1, TNFAIP3, GSDMB, CEP43, MST1,
MMEL1, BACH2, GLIS3, ANKRD55, CD86, SIRPG, IL2RA, HLA-DMA, CCR6, CD69, IFIH1, PRKD2, CYP24A1, METTL1, CDSN, PSORS1C1, POU5F1, CTLA4, CBLB, STAT3, SP140, PTPN2, TNFSF15, TCF19, SLC30A7,
KIF1B, BANK1, RNF5, BRD2, NCOA5, SPRED2, PPT2, CDKAL1, ZMIZ1, STAT2, LOC100506459, ITLN1, JAZF1, INAVA, ATXN2L, AGAP2, HORMAD2, SBNO2, DHX16, ICOSLG, AGER, TIMMDC1, MALT1, CD247, CD6,
IGF2, PHRF1, DKKL1, MAPK1, ZNF767P, SKAP2, ICOS, RNASEL, HLA-DPB1, PXK, PLEK, PVT1, ARHGAP31, CD40, CLECL1, CD226, SPATA2, MPV17L2, MERTK, C6orf15, ADAD1, SLC15A2, UBASH3A, BATF, CIMAP1B,
IL7R, CTNNA3, MLANA, ZFP90, LOC100506047, SLC44A4, IL17REL, MACIR, FAM107A, HLA-F, RPS6KB1, KCNMA1, ZBTB46, MANBA, SOX5, PRRC2A, HSPA1L, WHR1, MGAT5, EPS15L1, SKIC2, HCG22, HACE1, PRKRA, SPEF2,
LOC100294145, NELFE, SAE1, AK5, SUMF1, MSH5, MPHOSPH9, MYNN, SNHG28, TMEM39A, CLSTN2, SYK, GRB10, ARHGEF10, GPC5, PVR, ZNF433, KIF21B, VAV2, TRIM31, KANK1, MUCL3, LINC01551, ASAP1, PDZRN4,
CSMD1, LEKR1, NDFIP1, DNAJB11, RAPGEF5, RPL5, RREB1, RELN, FCRL3, NRXN1, MOG, C1GALT1, ALPK2, TRIM2, EGFL6, CHST12, PLCL2, NLRP11, CARMIL1, SLC24A3, TIAM1, TOGARAM2, TLL1, PCSK5, YWHAG,
MET, AXDND1, OPCML, TG, KPNB1, IL12A, LOC100506023, NCKAP5, GPR75-ASB3, SAMD12, VTI1A, POPDC3, POU2F3, FHIT, DDX39B, IMMP2L, HSDL1, ETV6, CDH18, PCDH7, DYSF, DIPK1A, ELMO1, ERBB4, PHACTR2,
HS6ST3, TRIM10, HDAC9, SDCBP2, NXN, TBC1D4, CLDN14, RNF213, PARD3B, TNKS, SMAD3, EFNA5, APBB1IP, MCTP2, CNDP2, GRM7, DGKQ, DPPA2, PKIA, HEMK1, RBMS3, CCHCR1, MAML3, GATC, CYFIP1,
NKAIN2, ALDH1A2, EVA1A, HSD17B2, CD300A, ZNF423, NSD1, CASK, COL27A1, SLIT3, NPHS2, DENND1A, ERG, TGFBR3, LRRC4C, PSORS1C2, ANKRD26P3, GRIK1, NRG1, GALNT17, CTNND2, STX8, E2F5, MAGEB10, TNP2,
RBFOX1, TRAPPC9, ST6GALNAC3, LOC388210, CACNA2D1, CPVL, MUC22, PTCHD1-AS, CPE, KSR2, ARHGEF12, CADM2, MUC21, SYN3, ZBTB20, CRACD, CPNE4, AACS, RIN2, BABAM2, ARHGEF3, TRIM26, ASB3, APOM, DNAAF4,
A2ML1, PLXNA2, CNTN6, ROBO2, OSBP2, NCF4, IL6, EPHA6, SFSWAP, LOC158435, RPS6KA1, ARHGAP17, PPP3CA, ZFP69, IL7, RAB3B, HNRNPLL, RRP1B, ALK, ARMC9, GFI1, AGBL1, KDM4C, TSPAN16, IRAK2,
GRIK4, GIMAP1-GIMAP5, DSCAML1, NOL10, TENM4, CENPM, AGPAT1, CHODL, RSPO2, NPAS3, C1QB, SUSD3, DOCK2, SORBS2, CADPS2, FBXO32, USP8, HPGDS, DNM3, LRRK1, UNC5B, PTGER3, CTNNA2, ICAM3, PDZD2,
CDH11, TTYH2, IL12RB2, HAPLN1, COL25A1, PAK5, TAFA1, MXD1, HDGFL3, DIAPH1, CYB5B, LOC440600, KLRB1, DSCAM, STK39

Link: http://jjwanglab.org/gwasdb/gwasdb2/gwasdb2/go_trait/HP:0100923
